Organism: Homo sapiens
Source: Enrichr library Rare Diseases GeneRIF ARCHS4 Predictions
Set type: genes associated with a disease
Resource: https://www.ncbi.nlm.nih.gov/gene/about-generif

Genes (200):
ACSL1, ADA2, ADAM8, ADGRE2, ADORA2A, ADPRH, ALOX5, AMPD3, AOAH, AP5B1, APOBR, APOL3, AQP9, ARAP1, ARHGAP30, ARRB2, BCL3, C3AR1, C5AR1, CASP5, CCR1, CCR5, CCRL2, CD274, CD4,
CD40, CD48, CD53, CD68, CD80, CD86, CEBPB, CLEC4E, CMPK2, CORO1A, CSF2RB, CSK, CTSH, CTSS, CTSZ, CYTH1, CYTH4, DHX58, DOCK2, EFHD2, EHD1, ELF4, ELL, EMILIN2, EPSTI1,
FCER1G, FCGR2B, FCGRT, FGR, FMNL1, FMNL3, GBP1, GBP2, GMIP, GPR132, GPR84, GPSM3, GRAMD1A, GRN, HCK, HCLS1, HELZ2, HLA-A, HLA-B, HLA-DPB1, HLA-DRB1, HLA-E, ICAM1, IFI30, IFI35,
IFIH1, IFIT3, IFNGR2, IL10RA, IL15RA, IL1RN, IL27, IL4R, IRAK2, IRF1, IRF5, IRF7, IRF9, ISG20, ITGAX, LAP3, LAPTM5, LCP1, LCP2, LGALS9, LILRA6, LILRB1, LILRB2, LILRB3, LILRB4,
LITAF, LSP1, LYN, MAN2B1, MAPKAPK2, MGAT1, MMP19, MOB3A, MSC, MX1, MX2, MYO1G, MYO9B, NCF1, NCF1B, NCF1C, NCF2, NCKAP1L, NFKB1, NFKB2, NFKBIE, NINJ1, NLRC5, NOD2, OAS1,
OAS2, OASL, OGFR, OSCAR, PARP10, PARP12, PARP14, PFKFB3, PIK3AP1, PIK3R5, PILRA, PIM3, PLAUR, PLEK, PLEKHO1, PLEKHO2, PML, PPP1R18, PRKCD, PTAFR, PTPN6, RAPGEF1, RASSF5, RELB, RFTN1,
RHOG, RNF19B, RPS6KA1, RSAD2, RUNX3, SBNO2, SECTM1, SIGLEC1, SIGLEC9, SIRPA, SLAMF1, SLAMF7, SLC15A3, SLC2A6, SLC43A2, SMAP2, SOCS1, SOCS3, SOD2, SPI1, SQOR, SRC, STAT6, STX11, SUSD6,
TAP1, TCIRG1, TFEB, THEMIS2, TICAM1, TLR2, TLR8, TNF, TNFAIP2, TNFAIP8, TNFRSF14, TNFRSF1B, TNIP1, TRAF1, TRIM22, TRIM25, TYMP, TYROBP, UNC93B1, VASP, VAV1, WAS, WIPF1, ZC3H12A, ZNFX1

Gene list: Cryoglobulinemia
